microRNA set: Mapk14
Species: Rattus norvegicus
Database: miEAA, miRTarBase mature

microRNAs (2):
- rno-miR-24-3p
- rno-miR-350
